monoatomic ion transport
Drosophila melanogaster, Gene Ontology annotations

The directed movement of a monoatomic ion into, out of or within a cell, or between cells, by means of some agent such as a transporter or pore. Monatomic ions (also called simple ions) are ions consisting of exactly one atom.

Identifier: GO:0006811
Parent terms: is a transport
Child terms with annotated genes: monoatomic cation transport (383); monoatomic anion transport (52); monoatomic ion transmembrane transport (536)
Aspect: biological process
Further genes annotated only to more specific terms: 482
Evidence codes: IDA direct assay; IEA electronic annotation; NAS non-traceable author statement

Genes annotated directly (6):
- Porin2 (Porin2): involved in, IDA PMID:14695259
- CG17140 (uncharacterized protein): involved in, IDA PMID:14695259
- trpl (transient receptor potential-like): involved in, NAS PMID:1314616; IEA
- Grd (Glycine receptor): involved in, IDA PMID:15148245; IEA
- Rdl (Resistant to dieldrin): involved in, IDA PMID:8016117; IEA
- porin (porin): involved in, IDA PMID:14695259

Genes annotated directly: involved in, IEA (75):
- alka (alkaliphile)
- Ca-alpha1D (Ca[2+]-channel protein alpha[[1]] subunit D)
- Ca-alpha1T (Ca[2+]-channel protein alpha[[1]] subunit T)
- cac (cacophony)
- CG10413 (uncharacterized protein)
- CG11155 (uncharacterized protein)
- CG12773 (uncharacterized protein)
- CG42260 (uncharacterized protein)
- CG6927 (uncharacterized protein)
- CG8916 (uncharacterized protein)
- clumsy (clumsy)
- CngA (Cyclic nucleotide-gated ion channel subunit A)
- CngB (Cyclic nucleotide-gated ion channel subunit B)
- Cngl (Cyclic nucleotide-gated ion channel-like)
- eag (ether a go-go)
- Ekar (Eye-enriched kainate receptor)
- Elk (Eag-like K[+] channel)
- GluClalpha (Glutamate-gated chloride channel subunit alpha)
- GluRIIA (Glutamate receptor IIA)
- GluRIIB (Glutamate receptor IIB)
- GluRIIC (Glutamate receptor IIC)
- GluRIID (Glutamate receptor IID)
- GluRIIE (Glutamate receptor IIE)
- Grik (grik)
- HisCl1 (Histamine-gated chloride channel subunit 1)
- iav (inactive)
- Ih (I[[h]] channel)
- Ir25a (Ionotropic receptor 25a)
- Ir8a (Ionotropic receptor 8a)
- Itpr (Inositol 1,4,5,-trisphosphate receptor)
- KaiR1D (Kainate-type ionotropic glutamate receptor subunit 1D)
- kcc (kazachoc)
- KCNQ (KCNQ potassium channel)
- Lcch3 (Ligand-gated chloride channel homolog 3)
- na (narrow abdomen)
- nAChRalpha1 (nicotinic Acetylcholine Receptor alpha1)
- nAChRalpha2 (nicotinic Acetylcholine Receptor alpha2)
- nAChRalpha3 (nicotinic Acetylcholine Receptor alpha3)
- nAChRalpha4 (nicotinic Acetylcholine Receptor alpha4)
- nAChRalpha5 (nicotinic Acetylcholine Receptor alpha5)
- nAChRalpha6 (nicotinic Acetylcholine Receptor alpha6)
- nAChRalpha7 (nicotinic Acetylcholine Receptor alpha7)
- nAChRbeta1 (nicotinic Acetylcholine Receptor beta1)
- nAChRbeta2 (nicotinic Acetylcholine Receptor beta2)
- nAChRbeta3 (nicotinic Acetylcholine Receptor beta3)
- NaCP60E (Na channel protein 60E)
- nan (nanchung)
- Ncc69 (sodium chloride cotransporter 69)
- NKCC (sodium potassium chloride cotransporter)
- Nmdar1 (NMDA receptor 1)
- Nmdar2 (NMDA receptor 2)
- nompC (no mechanoreceptor potential C)
- NtR (NtR)
- ort (ora transientless)
- pain (painless)
- para (paralytic)
- pHCl-1 (pH-sensitive chloride channel 1)
- pHCl-2 (pH-sensitive chloride channel 2)
- pyx (pyrexia)
- RyR (Ryanodine receptor)
- SecCl (Secretory chloride channel)
- sei (seizure)
- Sfxn1-3 (Sideroflexin 1/3)
- Sfxn2 (Sideroflexin 2)
- Sh (Shaker)
- Shab (Shaker cognate b)
- Shal (Shaker cognate l)
- Shaw (Shaker cognate w)
- Shawl (Shaw-like)
- slo (slowpoke)
- trp (transient receptor potential)
- TrpA1 (Transient receptor potential cation channel A1)
- Trpm (Transient receptor potential cation channel, subfamily M)
- wtrw (water witch)
- ZnT63C (Zinc transporter 63C)
